Organism: Homo sapiens
Source: miEAA, miRTarBase mature

microRNAs (21):
- hsa-miR-196a-5p
- hsa-miR-10b-3p
- hsa-miR-4524b-3p
- hsa-miR-761
- hsa-miR-4261
- hsa-miR-6811-5p
- hsa-miR-3619-5p
- hsa-miR-3120-3p
- hsa-miR-922
- hsa-miR-6840-3p
- hsa-miR-512-5p
- hsa-miR-4430
- hsa-miR-1228-3p
- hsa-miR-1324
- hsa-miR-659-5p
- hsa-miR-214-3p
- hsa-miR-3652
- hsa-miR-8064
- hsa-miR-4291
- hsa-miR-6511b-5p
- hsa-miR-875-3p

microRNA set: NAP1L4
